# haras

Organism: Homo sapiens
Source: Harmonizome dataset GeneRIF Biological Term Annotations
Set type: biological term
Association: gene-biological term associations from literature-supported statements describing functions of genes
Measurement: association by literature curation

Genes (8):
- CDKN2A (cyclin dependent kinase inhibitor 2A)
- CEBPB (CCAAT enhancer binding protein beta)
- FOSL1 (FOS like 1, AP-1 transcription factor subunit)
- HRAS (HRas proto-oncogene, GTPase)
- MTDH (metadherin)
- RAP1A (RAP1A, member of RAS oncogene family)
- SIM2 (SIM bHLH transcription factor 2)
- TP53 (tumor protein p53)
